mmu-miR-505-3p
Mus musculus, RegNetwork

Targets (309):
Mprip, Phtf2, Ppcs, Maco1, Zmpste24, Pabir2, Myh10, Hycc2, Plgrkt, Abl2, Pafah1b1, Hmgb1, Fyttd1, Mocos, Mier1, 9430038I01Rik, Ip6k2, Kdm3b, Znrf3, Creb1, Celf5, Hsf5, Cdc42bpb, Thap11, Tbx5,
Zfp704, Sohlh2, Wdr1, Flrt3, Slitrk4, AI846148, Adgrg5, Nrip3, Prkcd, Pprc1, Morc2a, Kalrn, Msantd4, Cbx5, Akap1, Ppp4r3a, Lrrfip1, Crem, Fhip2b, Oxgr1, Skida1, Slc30a7, Eya1, Zfp185, Tlk2,
Cbx6, Fam117b, Zdhhc19, Ctse, Prl2c3, 1700010I14Rik, Mras, Gpc6, Pramel25, Lrtm1, Hnrnpm, Cnih1, Scn1a, Ulk2, Slc16a12, Mtf1, Igf2bp3, H2az2, Sap25, Myt1l, Opn5, Elp3, Mrps33, Rnf138, Eif2s2,
Luc7l, Schip1, Tia1, Myo6, Pde4dip, Hnrnpll, Pim2, Hemk1, Uba7, Hao1, Atp6ap2, Tdrd7, Pmp22, Tm6sf1, Dntt, Lrrc3b, Sdr9c7, Canx, Ccnc, Gna12, Nipal1, Akip1, Prkd1, Itpr2, Foxj3,
Afp, Cyp46a1, Bcl11b, Csnk2a2, Eif3a, Tspan33, Hesx1, Meis1, Il33, Hivep3, Kctd10, Scaper, Ddx3x, Srsf1, Usp47, Nsg2, Sbno1, Vapa, Ivns1abp, Crebzf, Nin, Son, Pou5f1, Csnk1d, Mef2c,
Samtor, Semg1, Sncaip, Fbxw4, Samd8, Arid4b, Gid4, Glyr1, Dennd5b, Mbnl3, Stxbp5, Atp6v1b2, Nhej1, Nop58, Txndc5, Vmp1, Fst, Dld, Naa20, Ankmy2, Prkag2, Akt3, Pbx2, Dhdds, Igfbp3,
Ptbp2, Tspan3, Timm10b, Amotl1, Ldoc1, Klf6, Klhdc3, Prss44, Tmem143, Nova1, Cgn, Atp12a, Edem3, Scg2, H3f3b, Prx, Rtl8b, Ptpn2, Fgfbp1, Tnfaip3, Pramel26, Gm7008, Hnrnpdl, 4930562F07Rik, Celf1,
Ubr2, Washc3, Rspry1, Cadm1, Zfp292, Ide, Sox7, Tshz3, Mzt1, Rbm27, Cse1l, Tbr1, Upf2, Txnip, Glmp, Erlin1, Galnt1, Rin2, Tnfsf11, Chd2, Ublcp1, Mrgprb1, Vcpip1, Rufy3, Tspan8,
Ado, Gdap2, Mecp2, Adgre5, Tyrp1, Lrrc57, 4930503B20Rik, Ltf, Qki, Bicc1, Xkr9, Ccser2, Hprt1, Nck2, Pitpnm2, Snx12, Nme6, Glce, Tmc5, Usp7, Atg12, Senp7, Krtap13-1, Csnk1a1, Smarcad1,
Slc4a8, Ndc1, Scn2a, Zc3h7a, Ptk2, Tmem147, Map1s, Snd1, Oaz1, Mcfd2, Crip3, Rabep1, Itga6, Fmr1, Pax9, Rtn1, Pnn, C77370, Tm9sf2, Ttbk2, Ccdc178, Pbx3, Gabra3, Galnt12, Usp32,
Zfc3h1, Sp4, Gpc4, Smndc1, Clhc1, Wnt7b, Vwc2l, Fgf18, Wdr19, Zfp462, Kdr, Cyth1, Tmem135, Slc8a1, Fnbp1l, Ankrd40, Srsf11, Dhx15, Opcml, Prpf39, Tex11, Nr1h3, Ptpn14, Rida, Tgfb2,
Col19a1, Iqcm, E2f5, Cyp39a1, Gprasp1, Fbn2, Magohb, Alg8, Mycn, 9330159F19Rik, Maged1, Lrrtm1, Kit, Cep170, Plk2, Rbms1, Epn2, Kcnma1, Ints10, Tmem117, Ano6, Calca, Pde1b, BC017612, Hipk1,
2510009E07Rik, Wdr44, Epc1, Nr6a1, Plagl2, Oog3, Cited2, Fmn1, Nelfe
